Organism: Homo sapiens
Source: DisGeNET, all sources
Class: Disease or Syndrome

Score 0.3 or more (9):
CYP2A6, GNAS, KRAS, SMAD4, PEG3, ROBO2, TP53, RNF43, KMT2C

Disease: Liver Diseases, Parasitic
UMLS: C0023897
